Transcription factor: ATF4 (activating transcription factor 4)
Species: Homo sapiens
Database: ChEA3 tissue library, lung
Content: genes co-expressed with the factor in samples of this tissue

Co-expressed genes (300):
SHMT2 PHGDH RPL14 ESRRA SREBF2 RPL29 STRN4 GNL1 PCK2 LTAP1 WDR45B EEF1G RPLP0 MTHFD2 UBAP1 ZNF768 YARS1 PIM3 ZNF513 HNRNPA0 AXIN1 MOGS GMEB2 SARS1 SLC7A1
RPL24 RSL24D1 FKBP8 RPS17 EEF1A1 BTF3 CBS AKAP17A QARS ZNF598 HIRA EEF1D CSNK1G2 SMARCB1 PHF1 EIF3L TMEM129 WRNIP1 RPS2P5 BBC3 TRAF7 APH1A RPL8 RPL3 LONP1
PTOV1 RPS2 SH3GLB2 DVL1 GIT1 PPDPF MANF GDI1 PYCR1 NAT14 PSAT1 SLC25A6 EIF3D KHDRBS1 RFNG PABPN1 TRAF4 KLF16 RNF10 ASNS CSNK1D EIF4H UBXN6 CTDNEP1 DUS1L
ATXN7L3 RPS11 TESK1 EEF2 SLC75A1 YTHDF1 PKN1 MKNK2 MAF1 BRD2 SPINDOC NELFB UCK1 FRS3 ZNF787 SELENOO STK11 ATG9A H1-10 EPHA2 PRCC KCMF1 DHCR7 MAFG AARS1
ARL6IP4 PPP1R26 RPS12 ECI1 MTA1 CEBPG TRABD SBF1 EMD TMUB1 PACSIN2 CMTM8 RPL12 PRR14 RING1 SLC3A2 RHBDL1 GTPBP2 RPL7A ADM2 ZBTB22 RNF44 PCED1A CIZ1 CCNB1IP1
PRSS22 ZNF865 APEX1 TNIP1 AC012314.1 AC012314.2 AC012314.3 AC012314.4 AC012314.5 AC012314.6 ANAPC2 GTPBP6 SRF RAC3 PTBP1 MARS1 ZNF581 CNOT3 RXRB TCF3 BRD1 RNF187 ZNF784 DUSP8 ERF
CDK16 SZRD1 RBM10 SNRPA ARF1 ATXN2L NFKBIL1 DNAL4 PAF1 LSM14B ARF5 JTB SART1 FXR2 NOP53 CCAR2 BAG6 HMGB2 FOXK2 ZCCHC3 SRSF9 JUND PPTC7 SCRIB GRK2
BTBD2 IMPDH2 AP1M2 BTBD6 TMEM9 SPSB3 ERP29 GNAS FAM168B USP19 DCST2 SCRN2 FAM89B RALY TMEM86B UBQLN4 SLC1A5 ZNF444 STX5 UBALD1 ZBTB12 GIPC1 RABL6 FBRSL1 AKT1
CDH24 CDC34 THAP4 EEF1A2 TAF6L SHARPIN SMARCD2 TRIB3 ISOC2 SGTA PHF13 IP6K1 DLST ZNF777 CHMP4B RPL18 GPAA1 PPP6R1 UBALD2 HDAC3 LRRC8A MAGEF1 TMEM54 PIP4P1 RBM15B
TNFRSF10B ZER1 RPL6 NSMF PATZ1 UNC45A MACROD1 PI4KB MID1IP1 MZT2B ZMYND19 CORO1B HMGN1 CRKL RPL39 PYGO2 UBE2Q1 RPS8 TMEM259 TRIR SF3A2 ZNF205 GDF15 MGAT4B SLC2A4RG
GANAB RCC2 CRTC2 RPS24 PTPA RP11-495P10.9 RUSF1 MEN1 CDKN2AIP RHOT2 RPL11 ZNF358 MEX3C IRF2BP1 CDC42EP1 RYBP WDR6 EFNB3 RPSA OVGP1 SCYL1 OGFR SHB RPS15A AKAP8L
TMEM81 IER5 KIAA1191 HSPA5 NIPSNAP1 REPIN1 LOC102724560 TMEM183A RPL28 RPS7 FBRS ADGRL1 VEGFB SLC66A2 ZNF524 PHC2 LRRC42 HSF1 STARD10 RPL9P8 NACA ADM5 ISCA1P4 CBX2 SF3A1
